# Kaufman oculocerebrofacial syndrome

Organism: Mus musculus
Source: Rat Genome Database disease ontology annotations
Evidence codes: IAGP association of genotype and phenotype; ISO sequence orthology

A syndromic intellectual disability characterized by developmental delay, growth retardation with a small head circumference, facial dysmorphisms, and low cholesterol levels that has material basis in homozygous or compound heterozygous mutation in the UBE3B gene on chromosome 12q24.11.

Genes annotated directly (1):
- Ube3b (ubiquitin protein ligase E3B): IAGP from MouseDO; ISO from OMIM; ISO from ClinVar PMID:17576681; 1 more

Identifier: DOID:0111456
Synonyms: blepharophimosis-ptosis-intellectual disability syndrome; blepharophimosis-ptosis-mental retardation syndrome; BPIDS; BPID syndrome; KOS; oculocerebrofacial syndrome, Kaufman type
Parent terms: is a autosomal recessive disease; is a syndromic intellectual disability; is a blepharophimosis; is a microcephaly; is a syndrome; is a Facies; is a Congenital Limb Deformities
